Organism: Danio rerio
Source: Alliance of Genome Resources disease annotations
Evidence codes: IEA electronic annotation

Associated genes (1):
- fktn (fukutin): implicated via orthology, IEA based on FKTN (Hsa)

Disease: dilated cardiomyopathy 1B
A dilated cardiomyopathy that has material basis in variation in the chromosome region 9q13.
Identifier: DOID:0110443
Synonyms: CMD1B; CMPD1; familial dilated cardiomyopathy 1; familial hypokinetic dilated cardiomyopathy; FDC1
Parent terms: is a autosomal dominant disease; is a dilated cardiomyopathy
